Gene set: Heymann Nephritis
Species: Homo sapiens
Database: Harmonizome dataset DisGeNET Gene-Disease Associations
Link: https://www.disgenet.org/browser/0/1/0/C1704378
Set type: disease
Association: gene-disease associations curated from genetic association studies
Measurement: genetic association by data aggregation from genome-wide association and other genetic association studies

Genes (12):
- ALB (albumin)
- APOA1 (apolipoprotein A1)
- C3 (complement C3)
- CD40 (CD40 molecule)
- CD40LG (CD40 ligand)
- GAA (alpha glucosidase)
- HLA-DQA1 (major histocompatibility complex, class II, DQ alpha 1)
- HLA-DRB1 (major histocompatibility complex, class II, DR beta 1)
- IFNG (interferon gamma)
- IL4 (interleukin 4)
- LDLR (low density lipoprotein receptor)
- LRP2 (LDL receptor related protein 2)
